CEBPZ (CCAAT enhancer binding protein zeta)
Homo sapiens, ChEA3 tissue library, cervix

Content: genes co-expressed with the factor in samples of this tissue

Co-expressed genes (300):
PUM3 SNX4 TFAM ABRAXAS2 ESF1 SMC5 POLR2K EIF1AX GOLT1B MRPL50 GPBP1 PSMC6 METTL5 PRPF40A RPL12P38 TBC1D23 CWC22 TOPORS EMC2 ERGIC2 DDX18 BAZ1A TIPIN PSMA3 RPL17
MIER1 ACTR6 MISO1 UTP23 GTF2H2B SSB RLF RLIG1 RPL7 UCHL5 ANKRD49 NUP35 ZNF148 ATG5 SCFD1 SREK1IP1 CENPQ GIN1 AFTPH VPS35 PTS RIOX2 EEF1AKMT2 AASDH NCK1
FOXN2 ARL13B AASDHPPT MYNN ENY2 NPAT RAD51AP1 RPL21 ODR4 TRMT10C NUDCD1 CDC73 TRMO TAF1B TTF1 HAT1 GEMIN2 NOL8 PDSS1 TIFA NOC3L ZNF644 MRPL13 PPIG MARCHF7
UPF2 DCUN1D1 AP1AR RASA2 FGFR1OP2 GALNT4 C1GALT1 KRR1 SSBP1 SMIM13 AIMP1 PPWD1 SP4 STXBP3 RSL24D1 TDG FKBP3 THAP12 EIF2S2P4 RBIS SINHCAF POLK RIOK2 VPS36 TAF1A
C8orf76 CBX3 FPGT DCP2 U2SURP SRP54 GTF2F2 MIS18BP1 CEP290 SGO2 YTHDC1 THUMPD2 CPAP ZC3H15 TAF9 OSBPL11 NAE1 TRIP11 CDK7 CEP83 MASTL QKI TGS1 KRAS RBM25
MAP3K2 SEPTIN7 TIMM9 CDC37L1 PAK1IP1 DNAJB14 SOCS4 DNAJC3 ZNF92 FAXC CALM2 SRSF7 RECQL PSMA4 CCDC82 DCAF13 BCLAF1 MRPL47 SUPT20H METTL18 ZDHHC6 POP1 RSBN1L CAPZA1 NEMF
MED21 TMOD3 UBE3A BDP1 TMTC3 EIF3E TATDN1 LACTB2 OSTC FSD1L CAPZA2 SS18 SELENOF CCDC186 ZNF800 TMX1 PSMD14 PYROXD1 MTBP FAM204A AP5M1 CWF19L2 ZUP1 NUP58 DCPH1
ADAM17 SGMS1 PRXL2C HBS1L PDCD10 DICER1 RPF2 PNRC2 WDR43 BCCIP ANKRD46 MBIP VPS26A FCHO2 TMEM167A ERCC6L ARID4B CEPT1 DDIAS CNOT2 PPIL4 PPP1R12A SAR1A ING3 EXOSC8
COIL ALG6 MORC3 RMND1 GPATCH11 NBN AK6 DBF4 SNRPB2 ATL2 KIF3A FAR1 NSL1 ARHGAP12 RAB11A RAB3GAP1 HMGB1P5 KIF20B E2F6 USP16 TRAPPC13 TBC1D15 RARS2 SPRED1 MRPL1
MTF2 CYCS TRUB1 NAA35 ATP6V1C1 MIOS NUP50 BNIP2 TIPRL TGDS ZCCHC7 SNX2 BOLA2 C9orf85 CDK1 LYPLA1 EBAG9 TVP23B DNM1L SF3B6 RPS4XP22 VEZT SNW1 JAK2 SELENOT
RPP30 METTL14 CCNE2 WTAP SLC25A40 TRMT6 PSMA6 ZMYM1 PNPT1 LYSMD3 MRPS35 RNF138 DDX50 ZNF484 SNRPE IFT25 CHORDC1 YEATS4 CCDC59 CDC40 NDUFB6 CEP63 G2E3 RSBN1 ATP13A3
OTUD6B TPR RO60 LTN1 TUT7 TMA16 KATNA1 RAD21 TMEM126B SLTM ATP5F1E NIFK CCDC138 HIGD1A CNIH1 PPP2R3C NSMCE2 GPCPD1 TFB1M LRRC40 EEF1A1P9 VRK2 STAMBP VCPKMT CHMP5
